FNIP1
Homo sapiens, miEAA, miRTarBase mature

microRNAs (49):
hsa-let-7a-5p, hsa-miR-1273h-5p, hsa-miR-130a-5p, hsa-miR-1323, hsa-miR-136-5p, hsa-miR-137-3p, hsa-miR-186-5p, hsa-miR-18a-3p, hsa-miR-203b-3p, hsa-miR-218-5p, hsa-miR-223-5p, hsa-miR-23a-3p, hsa-miR-23b-3p, hsa-miR-23c, hsa-miR-25-3p, hsa-miR-25-5p, hsa-miR-30b-3p, hsa-miR-30d-5p, hsa-miR-3160-3p, hsa-miR-32-5p, hsa-miR-363-3p, hsa-miR-367-3p, hsa-miR-3689a-3p, hsa-miR-3689b-3p, hsa-miR-3689c,
hsa-miR-377-5p, hsa-miR-379-3p, hsa-miR-382-5p, hsa-miR-4487, hsa-miR-455-3p, hsa-miR-4719, hsa-miR-4773, hsa-miR-489-3p, hsa-miR-493-5p, hsa-miR-511-3p, hsa-miR-548o-3p, hsa-miR-558, hsa-miR-5687, hsa-miR-6086, hsa-miR-627-3p, hsa-miR-6499-3p, hsa-miR-6516-5p, hsa-miR-658, hsa-miR-6779-5p, hsa-miR-6780a-5p, hsa-miR-7106-5p, hsa-miR-767-5p, hsa-miR-92a-3p, hsa-miR-92b-3p
